Organism: Homo sapiens
Source: Rat Genome Database disease ontology annotations
Evidence codes: IAGP association of genotype and phenotype

Genes annotated directly (1):
- NARS2 (asparaginyl-tRNA synthetase 2, mitochondrial): IAGP from ClinVar; IAGP from OMIM; IAGP from ClinVar PMID:25741868; 1 more

Disease: combined oxidative phosphorylation deficiency 24
A combined oxidative phosphorylation deficiency typically characterized by delayed neurodevelopment, refractory seizures, hypotonia, and hearing impairment that has material basis in homozygous or compound heterozygous mutation in the NARS2 gene on chromosome 11q14.1.
Identifier: DOID:0111485
Synonyms: COMBINED OXIDATIVE PHOSPHORYLATION DEFECT TYPE 24; COXPD24
Parent terms: is a autosomal recessive disease; is a combined oxidative phosphorylation deficiency
